Organism: Mus musculus
Source: MSigDB 2026.2.Mm, GO biological process

Members (43):
- Abca12 (ATP-binding cassette, sub-family A member 12)
- Casp14 (caspase 14)
- Cdh3 (cadherin 3)
- Cdsn (corneodesmosin)
- Cers3 (ceramide synthase 3)
- Cyp26b1 (cytochrome P450, family 26, subfamily b, polypeptide 1)
- Gm5478 (predicted pseudogene 5478)
- Gprc5d (G protein-coupled receptor, family C, group 5, member D)
- Il1a (interleukin 1 alpha)
- Krt1 (keratin 1)
- Krt10 (keratin 10)
- Krt16 (keratin 16)
- Krt17 (keratin 17)
- Krt2 (keratin 2)
- Krt4 (keratin 4)
- Krt5 (keratin 5)
- Krt6a (keratin 6A)
- Krt6b (keratin 6B)
- Krt7 (keratin 7)
- Krt71 (keratin 71)
- Krt72 (keratin 72)
- Krt73 (keratin 73)
- Krt75 (keratin 75)
- Krt76 (keratin 76)
- Krt77 (keratin 77)
- Krt78 (keratin 78)
- Krt79 (keratin 79)
- Krt80 (keratin 80)
- Krt81 (keratin 81)
- Krt82 (keratin 82)
- Krt83 (keratin 83)
- Krt84 (keratin 84)
- Krt85 (keratin 85)
- Krt86 (keratin 86)
- Krt87 (keratin 87)
- Krt90 (keratin 90)
- Krtap6-3 (keratin associated protein 6-3)
- Krtap6-5 (keratin associated protein 6-5)
- Sfn (stratifin)
- Sharpin (SHANK-associated RH domain interacting protein)
- Sprr1a (small proline-rich protein 1A)
- Tgm1 (transglutaminase 1, K polypeptide)
- Tmem79 (transmembrane protein 79)

Set: GOBP_KERATINIZATION
keratinization
Exact source: GO:0031424
